# positive regulation of ruffle assembly

Organism: Macaca mulatta
Source: Gene Ontology annotations
Aspect: biological process
Evidence codes: IBA biological aspect of ancestor; IEA electronic annotation

Any process that activates or increases the frequency, rate or extent of ruffle assembly.

Genes annotated directly (5):
- A0A5F8AKZ2: involved in, IBA; IEA
- EPS8 (EGFR pathway substrate 8, signaling adaptor): involved in, IEA; IBA
- EPS8L1 (EPS8 signaling adaptor L1): involved in, IBA; IEA
- EPS8L2 (EPS8 signaling adaptor L2): involved in, IBA; IEA
- EPS8L3 (EPS8 signaling adaptor L3): involved in, IBA

Genes annotated directly: involved in, IEA (7):
- CARMIL2 (capping protein regulator and myosin 1 linker 2)
- COBL (cordon-bleu WH2 repeat protein)
- DEF8 (differentially expressed in FDCP 8 homolog)
- HRAS (HRas proto-oncogene, GTPase)
- NDEL1 (nudE neurodevelopment protein 1 like 1)
- PFN1 (profilin 1)
- PLEKHM1 (pleckstrin homology and RUN domain containing M1)

Identifier: GO:1900029
Synonyms: positive regulation of membrane ruffle formation; positive regulation of membrane ruffling; up regulation of membrane ruffle formation; up regulation of membrane ruffling
Parent terms: is a positive regulation of plasma membrane bounded cell projection assembly; is a regulation of ruffle assembly
Regulates: positively regulates ruffle assembly
